NEDD9 (Homo sapiens): relations recorded in MSigDB transcription factor motif sets

NEDD9 has its expression controlled by E4F1; ESRRA; ETS2; LEF1; MAFG; MIF; NFE2L1; NR2F2; PAX2; POU2F1; PPARA; RFX1; SP1; TCF4; ZEB1.